Organism: Homo sapiens
Source: miEAA, NPInter mature

microRNAs (15):
hsa-miR-485-3p, hsa-miR-335-3p, hsa-miR-410-3p, hsa-miR-370-3p, hsa-miR-539-3p, hsa-miR-374a-3p, hsa-miR-5688, hsa-miR-1306-3p, hsa-miR-143-3p, hsa-miR-28-3p, hsa-miR-495-3p, hsa-miR-6088, hsa-miR-494-3p, hsa-miR-4770, hsa-miR-374b-3p

microRNA set: NONHSAG048098
